Organism: Homo sapiens
Source: Gene Ontology annotations
Aspect: biological process
Evidence codes: IEA electronic annotation; IGI genetic interaction

Genes annotated directly (2):
- CAMP (cathelicidin antimicrobial peptide): involved in, IEA
- TRPV4 (transient receptor potential cation channel subfamily V member 4): involved in, IEA

Complexes and other annotated entities (1):
- Amyloid-beta protein 40/42 oligomeric complex: involved in, IGI with UniProtKB:Q99NH8 (occurs in microglial cell; has input CCL3) PMID:29518356

GO term: positive regulation of macrophage inflammatory protein 1 alpha production
Any process that activates or increases the frequency, rate, or extent of production of macrophage inflammatory protein 1 alpha.
Identifier: GO:0071642
Synonyms: positive regulation of CCL3 production; positive regulation of chemokine (C-C motif) ligand 3 production; positive regulation of MIP-1a production
Parent terms: is a positive regulation of chemokine production; is a regulation of macrophage inflammatory protein 1 alpha production
Regulates: positively regulates macrophage inflammatory protein-1 alpha production
